Curated Gene Ontology annotations of one organism
Evidence codes: ISS sequence or structural similarity

cinnamyl-alcohol dehydrogenase activity (molecular function, GO:0045551)
- CAD1 (Probable cinnamyl alcohol dehydrogenase 1): enables, ISS
- CAD2 (Probable cinnamyl alcohol dehydrogenase 2): enables, ISS

coniferyl-alcohol dehydrogenase activity (molecular function, GO:0050268)
- CAD1: enables, ISS
- CAD2: enables, ISS

Organism: Eucalyptus gunnii
